dilated cardiomyopathy 2A
Drosophila melanogaster, Alliance of Genome Resources disease annotations

A dilated cardiomyopathy that has material basis in mutation in the TNNI3 gene on chromosome 19q13.

Identifier: DOID:0110460
Synonyms: CARDIOMYOPATHY, CONGESTIVE, AUTOSOMAL RECESSIVE; CMD2A
Parent terms: is a autosomal recessive disease; is a dilated cardiomyopathy
Evidence codes: IEA electronic annotation

Associated genes (1):
- wupA (wings up A): implicated via orthology, IEA based on TNNI3 (Hsa)
